Organism: Homo sapiens
Source: Enrichr library DisGeNET
Set type: genes associated with a disease
Resource: https://www.disgenet.org

Genes (12):
ARSD, BRAF, ELN, EPHA2, GALNT1, GATA4, IGFBP7, JAG1, NF1, PTPN11, SOS1, STAT3

Gene set: Pulmonary Valve Stenosis
